ABL2
Homo sapiens, Harmonizome dataset KEA Substrates of Kinases

ABL proto-oncogene 2, non-receptor tyrosine kinase. This gene encodes a member of the Abelson family of nonreceptor tyrosine protein kinases. The protein is highly similar to the c-abl oncogene 1 protein, including the tyrosine kinase, SH2 and SH3 domains, and it plays a role in cytoskeletal rearrangements through its C-terminal F-actin- and microtubule-binding sequences. This gene is expressed in both normal and tumor cells, and is involved in translocation with the ets variant 6 gene in leukemia. Multiple alternatively spliced transcript variants encoding different protein isoforms have been found for this gene. [provided by RefSeq, Nov 2009] (NCBI Entrez Gene Database, 27)

Link: http://www.ncbi.nlm.nih.gov/gene/27
Set type: kinase
Association: substrate-kinase associations from low-throughput or high-throughput phosphoproteomics data
Measurement: association by data aggregation

Genes (15):
- ABL2 (ABL proto-oncogene 2, non-receptor tyrosine kinase)
- BCR (BCR activator of RhoGEF and GTPase)
- CAT (catalase)
- CEBPB (CCAAT enhancer binding protein beta)
- CRK (CRK proto-oncogene, adaptor protein)
- GPX1 (glutathione peroxidase 1)
- LGALS3 (galectin 3)
- MAPT (microtubule associated protein tau)
- NFKBIB (NFKB inhibitor beta)
- PDGFRB (platelet derived growth factor receptor beta)
- PSMA7 (proteasome 20S subunit alpha 7)
- PTPN11 (protein tyrosine phosphatase non-receptor type 11)
- RIN1 (Ras and Rab interactor 1)
- SIVA1 (SIVA1 apoptosis inducing factor)
- WASL (WASP like actin nucleation promoting factor)
